# Polydactyly of a biphalangeal thumb ORPHA:93339

Organism: Homo sapiens
Source: Enrichr library Orphanet Augmented 2021
Set type: genes associated with a disease
Resource: http://www.orphadata.org/

Genes (101):
- FHOD1 (formin homology 2 domain containing 1)
- XRCC3 (X-ray repair cross complementing 3)
- ZDHHC18 (zDHHC palmitoyltransferase 18)
- TGFB1 (transforming growth factor beta 1)
- NOTCH1 (notch receptor 1)
- RAF1 (Raf-1 proto-oncogene, serine/threonine kinase)
- GLI1 (GLI family zinc finger 1)
- ARHGEF1 (Rho guanine nucleotide exchange factor 1)
- ARHGEF2 (Rho/Rac guanine nucleotide exchange factor 2)
- SLC19A1 (solute carrier family 19 member 1)
- TNFRSF8 (TNF receptor superfamily member 8)
- RNF166 (ring finger protein 166)
- SH2B2 (SH2B adaptor protein 2)
- RARA (retinoic acid receptor alpha)
- ALG1L13P (ALG1 like 13, pseudogene)
- DCAF15 (DDB1 and CUL4 associated factor 15)
- IRF3 (interferon regulatory factor 3)
- AGER (advanced glycosylation end-product specific receptor)
- ZNF646 (zinc finger protein 646)
- TRAPPC14 (trafficking protein particle complex subunit 14)
- RNF122 (ring finger protein 122)
- VASP (vasodilator stimulated phosphoprotein)
- NFKB2 (nuclear factor kappa B subunit 2)
- GRAMD1A (GRAM domain containing 1A)
- GRK6 (G protein-coupled receptor kinase 6)
- HSPE1P18 (heat shock protein family E (Hsp10) member 1 pseudogene 18)
- ICAM3 (intercellular adhesion molecule 3)
- LFNG (LFNG O-fucosylpeptide 3-beta-N-acetylglucosaminyltransferase)
- ADAMTS10 (ADAM metallopeptidase with thrombospondin type 1 motif 10)
- PGLYRP1 (peptidoglycan recognition protein 1)
- FLT1P1 (FLT1 pseudogene 1)
- CSF2RBP1 (CSF2RB pseudogene 1)
- GRAPL (GRB2 related adaptor protein like)
- PIK3CD (phosphatidylinositol-4,5-bisphosphate 3-kinase catalytic subunit delta)
- PGS1 (phosphatidylglycerophosphate synthase 1)
- SH3BP1 (SH3 domain binding protein 1)
- HAPLN3 (hyaluronan and proteoglycan link protein 3)
- KCND1 (potassium voltage-gated channel subfamily D member 1)
- CD79A (CD79a molecule)
- REM2 (RRAD and GEM like GTPase 2)
- AOC2 (amine oxidase copper containing 2)
- CTDP1 (CTD phosphatase 1)
- MAPK7 (mitogen-activated protein kinase 7)
- MEF2B (myocyte enhancer factor 2B)
- SHKBP1 (SH3KBP1 binding protein 1)
- CMTM3 (CKLF like MARVEL transmembrane domain containing 3)
- NLRP6 (NLR family pyrin domain containing 6)
- TEPSIN (TEPSIN adaptor related protein complex 4 accessory protein)
- TACC3 (transforming acidic coiled-coil containing protein 3)
- MMP25 (matrix metallopeptidase 25)
- ITPRIP (inositol 1,4,5-trisphosphate receptor interacting protein)
- PROCA1 (protein interacting with cyclin A1)
- STAT5B (signal transducer and activator of transcription 5B)
- ADAM19 (ADAM metallopeptidase domain 19)
- CD79B (CD79b molecule)
- DPEP3 (dipeptidase 3)
- MAML1 (mastermind like transcriptional coactivator 1)
- PBX2 (PBX homeobox 2)
- C10orf105 (chromosome 10 open reading frame 105)
- KMT2B (lysine methyltransferase 2B)
- SNAI3 (snail family transcriptional repressor 3)
- PPP1R18 (protein phosphatase 1 regulatory subunit 18)
- TLR9 (toll like receptor 9)
- C19orf84 (chromosome 19 open reading frame 84)
- MSN (moesin)
- SOWAHD (sosondowah ankyrin repeat domain family member D)
- SIPA1 (signal-induced proliferation-associated 1)
- PRMT2IP (PRMT2 interacting protein)
- ST3GAL2 (ST3 beta-galactoside alpha-2,3-sialyltransferase 2)
- MICAL1 (microtubule associated monooxygenase, calponin and LIM domain containing 1)
- CNOT3 (CCR4-NOT transcription complex subunit 3)
- CNN2 (calponin 2)
- PHOSPHO1 (phosphoethanolamine/phosphocholine phosphatase 1)
- PRKD2 (protein kinase D2)
- ARRB2 (arrestin beta 2)
- SAP25 (Sin3A associated protein 25)
- AXIN1 (axin 1)
- MAP3K3 (mitogen-activated protein kinase kinase kinase 3)
- PLEKHO2 (pleckstrin homology domain containing O2)
- XPO6 (exportin 6)
- SIT1 (signaling threshold regulating transmembrane adaptor 1)
- MRTFA (myocardin related transcription factor A)
- RFLNB (refilin B)
- HDAC7 (histone deacetylase 7)
- R3HDM4 (R3H domain containing 4)
- DHX34 (DExH-box helicase 34)
- MYO9B (myosin IXB)
- RASGRP2 (RAS guanyl releasing protein 2)
- MPZ (myelin protein zero)
- DENND4B (DENN domain containing 4B)
- SLC12A9 (solute carrier family 12 member 9)
- PROK2 (prokineticin 2)
- PLEKHG2 (pleckstrin homology and RhoGEF domain containing G2)
- CD19 (CD19 molecule)
- CARMIL2 (capping protein regulator and myosin 1 linker 2)
- AKNA (AT-hook transcription factor)
- NADK (NAD kinase)
- PGGHG (protein-glucosylgalactosylhydroxylysine glucosidase)
- POU5F1P3 (POU class 5 homeobox 1 pseudogene 3)
- ATP8B2 (ATPase phospholipid transporting 8B2)
- LIMD2 (LIM domain containing 2)
